# Autosomal recessive spastic paraplegia type 67

Organism: Homo sapiens
Source: Orphanet rare diseases and associated genes

Autosomal recessive spastic paraplegia type 67 is an extremely rare, complex hereditary spastic paraplegia characterized by an infancy or childhood onset of global developmental delay and progressive spasticity with tremor in the distal limbs, increased deep tendon reflexes and extensor plantar responses, which may be associated with mild intellectual disability. Additional features include muscle wasting and cerebellar abnormalities.

Associated genes (1):
- PGAP1 (post-GPI attachment to proteins inositol deacylase 1): disease-causing germline mutation(s), PMID:24482476

Identifier: ORPHA:401820
Parent terms: is a Disorder of glycosphingolipid and glycosylphosphatidylinositol anchor glycosylation; is a Neurometabolic disease; is a Autosomal recessive complex spastic paraplegia
